aplasia/hypoplasia involving the skeletal musculature
Homo sapiens, Harmonizome dataset HPO Gene-Disease Associations

Absence or underdevelopment of the musculature. (Human Phenotype Ontology, HP_0001460)

Link: http://compbio.charite.de/hpoweb/showterm?id=HP:0001460
Set type: phenotype
Association: gene-phenotype associations by mapping disease genes to disease phenotypes
Measurement: association by data aggregation

Genes (14):
CHRNG, CHRNA1, TBX5, NSDHL, SALL4, TRPV4, GLE1, CHRND, COLEC11, LMX1B, ATP6V0A2, RBM8A, TBX3, FBN2
